Organism: Homo sapiens
Source: Harmonizome dataset dbGAP Gene-Trait Associations
Set type: trait
Association: gene-trait associations curated from genetic association studies
Measurement: genetic association by data aggregation from genome-wide association and other genetic association studies

Genes (289):
HDAC9, BAIAP3, TYW1B, IMPA2, PCCA, TTC23, OTOG, RBMS3, DSCAML1, CRYBG1, CMAHP, ASTN2, BCAS3, VAT1L, CREB3L2, ANO10, SHB, ESR2, GRM5, ELK3, VAMP3, DNAJC1, ZNF804B, ADCY2, BCAN,
SNX10, SPATA13, PCNX2, CSMD1, CUX1, MGAT5, ACAN, NAV2, ZNF555, NKAIN3, UBR3, CAMTA1, IGSF5, HS2ST1, KCNK17, EGLN3, BRME1, MELTF, SPTB, KCNIP4, MSH2, TGM6, DTNBP1, TNMD, SEC24A,
ARSJ, ITGB6, LOC285423, TBC1D20, ERI3, KRT82, LY6E, ABCA9, SNRPN, MYO16, NUDCD1, CD44, CNTNAP2, PSD3, RNF144A, OR6X1, TRIM8, EHF, NLRP1, BRINP3, HDC, GOLM2, NOL4, COBLL1, NSMCE2,
PLA2R1, TMEM87A, SCG2, ZNF23, STARD9, ATXN1, ADSS2, NRG1, KRT83, CHORDC1, GCLC, TRPC4, CNTN5, CDAN1, SLIT2, DIP2A, DAAM1, NOC3L, PIP4K2A, PID1, RYR3, RNASE4, ANG, AGER, JAG2,
ITGA6, NFIB, PLCE1, ZNF831, PITPNC1, AK5, GATA2, METTL16, TEAD3, DTL, TTLL8, REXO4, CDKAL1, KCNQ3, MINDY2, TMEM105, BACH2, WDR72, GUCY2D, NAALADL2, INTS7, HPSE2, SPHKAP, CNNM1, HMCN1,
NRG2, PCSK2, NTM, EBF1, ASIC2, KRT85, KIAA1549, ABLIM1, SSBP3, TRABD2A, MTHFD1L, ATP2A3, GATA6, SHF, SPTY2D1, APCDD1, HLF, PTH2R, NME7, DOCK1, APC, PDZRN4, MBD5, TBC1D1, PHF21A,
GPR156, PDE4B, ACTR1B, RPA1, MAP3K20, PALLD, CTTN, KCNB1, NBEA, BCAT1, PDS5A, FRMD4A, PAN3, ADGRG3, BLZF1, SRP19, REEP5, LHCGR, STON1-GTF2A1L, PHACTR2, NKAIN2, ATP8B4, FCRL4, LPAL2, RIN2,
PSMD6, NDUFS7, CMTM8, HS3ST4, SRGAP3, PTPRD, RUNX1, KIRREL3, PSMF1, RALYL, SPAG16, STAB2, NFKBIA, CAPN3, TEX101, ELOVL7, SLC35D4, GRIA1, ZC2HC1B, ADGRL3, ANXA13, FMO10P, STEAP1B, CRAMP1, ANKRD6,
NACC2, MICAL2, L3MBTL4, PANK3, TAF9BP2, DCDC2, GALNT12, TBC1D16, TAF4, ERN1, SOBP, FHIT, PRKG1, CADPS2, CABLES1, PDK1, ATP6V1G1, TAF5L, CA10, HHLA2, TESPA1, KCNH1, GARIN1B, ACAT1, TENM4,
SDC2, RNF8, NFIC, NALF1, DLG2, RAP1GAP2, TRPM3, LHFPL3, SP4, PLCG2, USP49, ZDHHC13, RBBP5, SAMD12, UBASH3B, BMP8A, DOCK2, INSYN2B, EXOSC3, CNTNAP5, LTBP1, TMEM245, FRMPD1, SLC2A3P1, KCNH5,
FMN2, DPP10, CHN2, SLC12A2, CENPF, ACSL1, KIF26B, ADARB2, ATP2B2, PEPD, SNX29, GPC5, TNFAIP1, ADD1, FGD4, PAPSS1, NOM1, PLCB1, SGCD, CACNA1C, GLRA1, THSD7B, GRIK4, SMARCA2, JAKMIP3,
VIT, ATP10A, PROX1, BAG3, TEK, EPHB1, DCLK1, C4orf51, BIVM, POGLUT2, CACNB2, LDB2, SLC24A2, DNAH12

Gene list: Stroke
An artery disease that is characterized by dysfunction of the blood vessels supplying the brain. (Human Disease Ontology, DOID_6713)
